Organism: Homo sapiens
Source: Probes & Drugs

Targets (8):
- CHRNA4 (cholinergic receptor nicotinic alpha 4 subunit): biochemical pActivity 6.16
- CHRNB2 (cholinergic receptor nicotinic beta 2 subunit): biochemical pActivity 6.16
- CYP1A2 (cytochrome P450 family 1 subfamily A member 2): biochemical pActivity 6.4
- CYP2C19 (cytochrome P450 family 2 subfamily C member 19): biochemical pActivity 4.8
- CYP2C9 (cytochrome P450 family 2 subfamily C member 9): biochemical pActivity 4.5
- CYP2D6 (cytochrome P450 family 2 subfamily D member 6 (gene/pseudogene)): biochemical pActivity 4.4
- KDM4E (lysine demethylase 4E): biochemical pActivity 4.85
- LEF: biochemical pActivity 4.5

Compound: PD071022
